GGGAACU
Homo sapiens, miEAA, miRBase Seed family mature

microRNAs (2):
hsa-miR-4471 hsa-miR-8059
